microRNA: rno-miR-3596d
Species: Rattus norvegicus
Database: miRDB v6.0
Method: targets predicted by MirTarget, scored from 50 to 100; a score above 80 is most likely real

Predicted targets, score 80 to 90 (145):
- 9330159F19Rikl (RIKEN cDNA 9330159F19 gene like)
- Aak1 (AP2 associated kinase 1)
- Abcb1a (ATP binding cassette subfamily B member 1A)
- Aff4 (ALF transcription elongation factor 4)
- Akap12 (A-kinase anchoring protein 12)
- Appbp2 (amyloid beta precursor protein binding protein 2)
- Arid4a (AT-rich interaction domain 4A)
- Arih1 (ariadne RBR E3 ubiquitin protein ligase 1)
- Atad2 (ATPase family, AAA domain containing 2)
- Bmal1 (basic helix-loop-helix ARNT like 1)
- Brd1 (bromodomain containing 1)
- C6 (complement C6)
- Cacna1b (calcium voltage-gated channel subunit alpha1 B)
- Cacna1c (calcium voltage-gated channel subunit alpha1 C)
- Calu (calumenin)
- Camta1 (calmodulin binding transcription activator 1)
- Canx (calnexin)
- Ccrl2 (C-C motif chemokine receptor like 2)
- Cdh17 (cadherin 17)
- Cert1 (ceramide transporter 1)
- Cfl2 (cofilin 2)
- Cldn12 (claudin 12)
- Cnbp (CCHC-type zinc finger, nucleic acid binding protein)
- Cnnm4 (cyclin and CBS domain divalent metal cation transport mediator 4)
- Cnpy4 (canopy FGF signaling regulator 4)
- Col11a1 (collagen type XI alpha 1 chain)
- Cpsf6 (cleavage and polyadenylation specific factor 6)
- Crebzf (CREB/ATF bZIP transcription factor)
- Crispld1 (cysteine-rich secretory protein LCCL domain containing 1)
- Ctsl (cathepsin L)
- Cul1 (cullin 1)
- Dcaf10 (DDB1 and CUL4 associated factor 10)
- Dcaf6 (DDB1 and CUL4 associated factor 6)
- Dcaf7 (DDB1 and CUL4 associated factor 7)
- Dclk3 (doublecortin-like kinase 3)
- Ddx21 (DExD-box helicase 21)
- Dll4 (delta like canonical Notch ligand 4)
- Efs (embryonal Fyn-associated substrate)
- Eif3e (eukaryotic translation initiation factor 3 subunit E)
- Eif4a2 (eukaryotic translation initiation factor 4A2)
- Eif4enif1 (eukaryotic translation initiation factor 4E nuclear import factor 1)
- Eps15l1 (epidermal growth factor receptor pathway substrate 15-like 1)
- Erf (Ets2 repressor factor)
- Fa2h (fatty acid 2-hydroxylase)
- Fbxo43 (F-box protein 43)
- Fcrl2 (Fc receptor-like 2)
- Fscn1 (fascin actin-bundling protein 1)
- G2e3 (G2/M-phase specific E3 ubiquitin protein ligase)
- Gimd1 (GIMAP family P-loop NTPase domain containing 1)
- Golga2 (golgin A2)
- Gp1ba (glycoprotein Ib platelet subunit alpha)
- Gpalpp1 (GPALPP motifs containing 1)
- Gtf2i (general transcription factor II I)
- Gulp1 (GULP PTB domain containing engulfment adaptor 1)
- Hectd2 (HECT domain E3 ubiquitin protein ligase 2)
- Hes1 (hes family bHLH transcription factor 1)
- Hmgcr (3-hydroxy-3-methylglutaryl-CoA reductase)
- Hnrnpa1 (heterogeneous nuclear ribonucleoprotein A1)
- Hook3 (hook microtubule-tethering protein 3)
- Ik (IK cytokine)
- Insyn2a (inhibitory synaptic factor 2A)
- Itm2c (integral membrane protein 2C)
- Klhdc2 (kelch domain containing 2)
- Klhl24 (kelch-like family member 24)
- Kti12 (KTI12 chromatin associated)
- Laptm4a (lysosomal protein transmembrane 4 alpha)
- Lin54 (lin-54 DREAM MuvB core complex component)
- Lrp6 (LDL receptor related protein 6)
- Lrrc32 (leucine rich repeat containing 32)
- Lrrtm4 (leucine rich repeat transmembrane neuronal 4)
- Ltn1 (listerin E3 ubiquitin protein ligase 1)
- Ly6g6e (lymphocyte antigen 6 family member G6E)
- Mageb16 (MAGE family member B16)
- Mark1 (microtubule affinity regulating kinase 1)
- Masp1 (MBL associated serine protease 1)
- Mbnl2 (muscleblind-like splicing regulator 2)
- Med14 (mediator complex subunit 14)
- Mitf (melanocyte inducing transcription factor)
- Mon2 (MON2 regulator of endosome-to-Golgi trafficking)
- Mphosph10 (M-phase phosphoprotein 10)
- Mt4 (metallothionein 4)
- Ncf1 (neutrophil cytosolic factor 1)
- Nedd9 (neural precursor cell expressed, developmentally down-regulated 9)
- Nfkbia (NFKB inhibitor alpha)
- Nin (ninein)
- Olfm3 (olfactomedin 3)
- Pafah1b1 (platelet-activating factor acetylhydrolase 1b, regulatory subunit 1)
- Pbk (PDZ binding kinase)
- Pcgf5 (polycomb group ring finger 5)
- Plcb4 (phospholipase C, beta 4)
- Ppp1r15b (protein phosphatase 1, regulatory subunit 15B)
- Ppp1r2 (protein phosphatase 1, regulatory (inhibitor) subunit 2)
- Prpf38b (pre-mRNA processing factor 38B)
- Psip1 (PC4 and SRSF1 interacting protein 1)
- Ptms (parathymosin)
- Qki (QKI, KH domain containing RNA binding)
- Ralgds (ral guanine nucleotide dissociation stimulator)
- Rcan2 (regulator of calcineurin 2)
- Relch (RAB11 binding and LisH domain, coiled-coil and HEAT repeat containing)
- Rfx7 (regulatory factor X, 7)
- Rhot1 (ras homolog family member T1)
- Rpgrip1l (Rpgrip1-like)
- Rprd1b (regulation of nuclear pre-mRNA domain containing 1B)
- Scx (scleraxis bHLH transcription factor)
- Selenok (selenoprotein K)
- Sem1 (SEM1 26S proteasome subunit)
- Sephs1 (selenophosphate synthetase 1)
- Sfrp2 (secreted frizzled-related protein 2)
- Sft2d2 (SFT2 domain containing 2)
- Slc23a2 (solute carrier family 23 member 2)
- Slc39a10 (solute carrier family 39 member 10)
- Slc44a1 (solute carrier family 44 member 1)
- Sowahc (sosondowah ankyrin repeat domain family member C)
- Spen (spen family transcriptional repressor)
- Spock3 (SPARC/osteonectin, cwcv and kazal like domains proteoglycan 3)
- Srsf1 (serine and arginine rich splicing factor 1)
- Srsf11 (serine and arginine rich splicing factor 11)
- Srsf2 (serine and arginine rich splicing factor 2)
- Tank (TRAF family member-associated NFKB activator)
- Tbl1xr1 (TBL1X/Y related 1)
- Tcf7l2 (transcription factor 7 like 2)
- Tgfb3 (transforming growth factor, beta 3)
- Tipin (timeless interacting protein)
- Tmem215 (transmembrane protein 215)
- Tmem39a (transmembrane protein 39a)
- Tns3 (tensin 3)
- Tpm1 (tropomyosin 1)
- Trhde (thyrotropin-releasing hormone degrading enzyme)
- Trim63 (tripartite motif containing 63)
- Trpm7 (transient receptor potential cation channel, subfamily M, member 7)
- Tslig2 (tRNA splicing ligase complex subunit 2)
- Tusc3 (tumor suppressor candidate 3)
- Ube2b (ubiquitin-conjugating enzyme E2B)
- Unc79 (unc-79 subunit of NALCN channel complex)
- Usp25 (ubiquitin specific peptidase 25)
- Usp26 (ubiquitin specific peptidase 26)
- Usp42 (ubiquitin specific peptidase 42)
- Wdr35 (WD repeat domain 35)
- Wnt5a (Wnt family member 5A)
- Xrcc2 (X-ray repair cross complementing 2)
- Ythdf3 (YTH N6-methyladenosine RNA binding protein F3)
- Zbtb14 (zinc finger and BTB domain containing 14)
- Zbtb39 (zinc finger and BTB domain containing 39)
- Zcchc24 (zinc finger CCHC-type containing 24)
- Zfp219 (zinc finger protein 219)

Predicted targets, score 90 to 100 (109):
- Akap9 (A-kinase anchoring protein 9)
- Ap1s3 (adaptor related protein complex 1 subunit sigma 3)
- Arap2 (ArfGAP with RhoGAP domain, ankyrin repeat and PH domain 2)
- Arhgef3 (Rho guanine nucleotide exchange factor 3)
- Arid4b (AT-rich interaction domain 4B)
- Bdnf (brain-derived neurotrophic factor)
- Bltp1 (bridge-like lipid transfer protein family member 1)
- Brf2 (BRF2 general transcription factor 3B subunit)
- Btaf1 (B-TFIID TATA-box binding protein associated factor 1)
- Capza2 (capping actin protein of muscle Z-line subunit alpha 2)
- Carmil1 (capping protein regulator and myosin 1 linker 1)
- Casp8ap2 (caspase 8 associated protein 2)
- Cbx5 (chromobox 5)
- Ccdc126 (coiled-coil domain containing 126)
- Ccnq (cyclin Q)
- Cep76 (centrosomal protein 76)
- Chd1 (chromodomain helicase DNA binding protein 1)
- Cilk1 (ciliogenesis associated kinase 1)
- Cnot6l (CCR4-NOT transcription complex, subunit 6-like)
- Col13a1 (collagen type XIII alpha 1 chain)
- Col4a1 (collagen type IV alpha 1 chain)
- Dcaf1 (DDB1 and CUL4 associated factor 1)
- Dcun1d4 (defective in cullin neddylation 1 domain containing 4)
- Dennd2b (DENN domain containing 2B)
- Dll1 (delta like canonical Notch ligand 1)
- Dnali1 (dynein, axonemal, light intermediate chain 1)
- Dock1 (dedicator of cyto-kinesis 1)
- Dock11 (dedicator of cytokinesis 11)
- Ebf3 (EBF transcription factor 3)
- Emp2 (epithelial membrane protein 2)
- F3 (coagulation factor III, tissue factor)
- Fancd2os (FANCD2 opposite strand)
- Fnip1 (folliculin interacting protein 1)
- Frs2 (fibroblast growth factor receptor substrate 2)
- Gdap2 (ganglioside-induced differentiation-associated-protein 2)
- Gls (glutaminase)
- Gnai1 (G protein subunit alpha i1)
- Hip1 (huntingtin interacting protein 1)
- Hmgxb4 (HMG-box containing 4)
- Hnrnpd (heterogeneous nuclear ribonucleoprotein D)
- Hycc2 (hyccin PI4KA lipid kinase complex subunit 2)
- Ier5 (immediate early response 5)
- Irf6 (interferon regulatory factor 6)
- Irx3 (iroquois homeobox 3)
- Itga6 (integrin subunit alpha 6)
- Jag1 (jagged canonical Notch ligand 1)
- Kdm2b (lysine demethylase 2B)
- Kif11 (kinesin family member 11)
- Klf3 (KLF transcription factor 3)
- Kmt2e (lysine methyltransferase 2E)
- Lrrc7 (leucine rich repeat containing 7)
- Lypla1 (lysophospholipase 1)
- Mageb4 (MAGE family member B4)
- Mef2d (myocyte enhancer factor 2D)
- Mex3b (mex-3 RNA binding family member B)
- Mllt10 (MLLT10, histone lysine methyltransferase DOT1L cofactor)
- Mospd2 (motile sperm domain containing 2)
- Nasp (nuclear autoantigenic sperm protein)
- Nfyb (nuclear transcription factor Y subunit beta)
- Npy1r (neuropeptide Y receptor Y1)
- Nudt4 (nudix hydrolase 4)
- Nup35 (nucleoporin 35)
- Nxt2 (nuclear transport factor 2-like export factor 2)
- Olfml2b (olfactomedin-like 2B)
- Pias1 (protein inhibitor of activated STAT, 1)
- Plag1 (PLAG1 zinc finger)
- Plppr5 (phospholipid phosphatase related 5)
- Pnisr (PNN interacting serine and arginine rich protein)
- Ppp4r2 (protein phosphatase 4, regulatory subunit 2)
- Ppp4r3b (protein phosphatase 4, regulatory subunit 3B)
- Prelid3b (PRELI domain containing 3B)
- Psd2 (pleckstrin and Sec7 domain containing 2)
- Pum2 (pumilio RNA-binding family member 2)
- Rab3gap2 (RAB3 GTPase activating non-catalytic protein subunit 2)
- Rabggtb (Rab geranylgeranyltransferase subunit beta)
- Rev3l (REV3 like, DNA directed polymerase zeta catalytic subunit)
- Ripk2 (receptor-interacting serine-threonine kinase 2)
- Rtn1 (reticulon 1)
- Saxo6 (stabilizer of axonemal microtubules 6)
- Scn7a (sodium voltage-gated channel alpha subunit 7)
- Senp7 (SUMO specific peptidase 7)
- Septin9 (septin 9)
- Serinc1 (serine incorporator 1)
- Sfpq (splicing factor proline and glutamine rich)
- Sgtb (small glutamine rich tetratricopeptide repeat co-chaperone beta)
- Shisa3 (shisa family member 3)
- Slc18a2 (solute carrier family 18 member A2)
- Smarca5 (SNF2 related chromatin remodeling ATPase 5)
- Sox9 (SRY-box transcription factor 9)
- Spast (spastin)
- Spry2 (sprouty RTK signaling antagonist 2)
- Syf2 (SYF2 pre-mRNA-splicing factor)
- Syngr3 (synaptogyrin 3)
- Syvn1 (synoviolin 1)
- Tcf3 (transcription factor 3)
- Tle1 (TLE family member 1, transcriptional corepressor)
- Tle4 (TLE family member 4, transcriptional corepressor)
- Tob1 (transducer of ErbB-2.1)
- Tra2a (transformer 2 alpha)
- Tut4 (terminal uridylyl transferase 4)
- Ubtf (upstream binding transcription factor)
- Usp32 (ubiquitin specific peptidase 32)
- Vezf1 (vascular endothelial zinc finger 1)
- Virma (vir like m6A methyltransferase associated)
- Zfp26 (zinc finger protein 26)
- Zfp280d (zinc finger protein 280D)
- Zfp518a (zinc finger protein 518A)
- Zfyve16 (zinc finger FYVE-type containing 16)
- Zmym6 (zinc finger MYM-type containing 6)

Transcript models since retired from RefSeq, score 80 or more (3):
NM_001134361, NM_001106690, NM_001107223
